complex cortical dysplasia with other brain malformations 15
Xenopus tropicalis, Alliance of Genome Resources disease annotations

A cortical dysplasia with other brain malformation that is characterized by progressive microcephaly associated with abnormal facial features, hypotonia, and variable global developmental delay with impaired intellectual development and that has material basis in homozygous or compound heterozygous mutation in the TUBGCP2 gene on chromosome 10q26.

Identifier: DOID:0081266
Synonyms: CDCBM15; pachygyria, microcephaly, developmental delay, and dysmorphic facies, with or without seizures; PAMDDFS; TUBGCP2-related condition
Parent terms: is a lissencephaly; is a autosomal recessive disease; is a complex cortical dysplasia with other brain malformations; is a microcephaly; is a epilepsy; is a Facies; is a Developmental Disabilities
Evidence codes: IEA electronic annotation

Associated genes (1):
- tubgcp2 (tubulin gamma complex component 2): implicated via orthology, IEA based on Grip84 (Dme), TUBGCP2 (Hsa), t-Grip84 (Dme)
